Disease: infantile myofibromatosis
Species: Xenopus tropicalis
Database: Alliance of Genome Resources disease annotations
Description: A connective tissue benign neoplasm that is characterized by the development of benign tumors in the skin, striated muscles, bones, and in exceptional cases, visceral organs.
Identifier: DOID:0080109
Synonyms: CGF; congenital generalized fibromatosis; juvenile myofibromatosis
Parent terms: is a connective tissue benign neoplasm; is a Myofibromatosis
Child terms with annotated genes: infantile myofibromatosis 1 (1); infantile myofibromatosis 2 (1)
Evidence codes: IEA electronic annotation

Associated genes (1):
- pdgfrb (platelet-derived growth factor receptor, beta polypeptide): implicated via orthology, IEA based on Pdgfrb (Mmu)

Further genes annotated to more specific terms (1):
notch3
